Organism: Saccharomyces cerevisiae S288C
Source: Gene Ontology annotations
Aspect: cellular component
Evidence codes: IBA biological aspect of ancestor; IDA direct assay; IEA electronic annotation; IPI physical interaction

Genes annotated directly (4):
- NDC80: part of, IDA PMID:11179222; IPI with SPC25 PMID:11179222; IPI with SPC24 PMID:11179222; IPI with NUF2 PMID:11179222; 3 more
- NUF2: part of, IPI with SPC24 PMID:11179222; IDA PMID:11266451; IEA; IBA
- SPC24: part of, IDA PMID:11179222; IDA PMID:11266451; IBA
- SPC25: part of, IDA PMID:11179222; IPI with SPC24 PMID:11179222; IPI with NUF2 PMID:11179222; IDA PMID:11266451

GO term: Ndc80 complex
An essential outer kinetochore complex involved in the attachment of microtubule ends to the chromosomes during mitosis.
Identifier: GO:0031262
Synonyms: Nuf2-Ndc80 complex
Parent terms: is a protein-containing complex; part of outer kinetochore
